Organism: Homo sapiens
Source: Alliance of Genome Resources disease annotations
Evidence codes: IAGP association of genotype and phenotype; IEA electronic annotation

Associated genes (1):
- COLQ (collagen like tail subunit of asymmetric acetylcholinesterase): implicated via orthology, IEA based on Colq (Mmu) | implicated, IAGP

Disease: congenital myasthenic syndrome 5
A congenital myasthenic syndrome characterized by autosomal recessive inheritance of a defect within the synapse at the neuromuscular junction resulting in prolonged synaptic currents and action potentials that has material basis in homozygous or compound heterozygous mutation in the COLQ gene on chromosome 3p25.
Identifier: DOID:0110667
Synonyms: CMS1C; CMS5; CMS Ic; COLQ-RELATED DISORDER; congenital myasthenic syndrome, Engel type; congenital myasthenic syndrome type Ic
Parent terms: is a autosomal recessive disease; is a congenital myasthenic syndrome
